GO term: alpha-ketoglutarate transport
Species: Sus scrofa
Database: Gene Ontology annotations
Description: The directed movement of alpha-ketoglutarate into, out of or within a cell, or between cells, by means of some agent such as a transporter or pore.
Identifier: GO:0015742
Synonyms: 2-oxoglutarate transport
Parent terms: is a dicarboxylic acid transport
Child terms with annotated genes: mitochondrial alpha-ketoglutarate transmembrane transport (1)
Aspect: biological process
Evidence codes: IBA biological aspect of ancestor; IEA electronic annotation; ISS sequence or structural similarity

Genes annotated directly (5):
- SLC22A6 (solute carrier family 22 member 6): involved in, IEA; ISS
- SLC13A5 (solute carrier family 13 member 5): involved in, IEA
- SLC25A11 (solute carrier family 25 member 11): involved in, IEA
- SLC22A7 (solute carrier family 22 member 7): involved in, ISS; IEA
- SLC13A2 (solute carrier family 13 member 2): involved in, IBA; IEA

Further genes annotated to more specific terms (1):
SLC25A21
